ZNF322 (Homo sapiens): relations recorded in curated interaction databases

ZNF322 interacts with APP (BioGRID) [PMID 21832049]; DDX39A (BioGRID) [PMID 32393512]; RNF4 (BioGRID) [PMID 29180619].